Organism: Mus musculus
Source: Rat Genome Database disease ontology annotations
Evidence codes: IMP mutant phenotype

Genes annotated directly (3):
- Cxcl9 (C-X-C motif chemokine ligand 9): disease progression, IMP PMID:21124994
- Cxcl10 (C-X-C motif chemokine ligand 10): disease progression, IMP PMID:21124994
- Cxcl11 (chemokine (C-X-C motif) ligand 11): disease progression, IMP PMID:21124994

Disease: inhalation anthrax
An anthrax disease that results in infection located in lung lymph nodes brought on by breathing in the spores of the bacteria Bacillus anthracis. The first symptoms of inhalation anthrax are like cold or flu symptoms and can include a sore throat, mild fever and muscle aches. Later symptoms include cough, chest discomfort, shortness of breath, tiredness and muscle aches.
Identifier: DOID:0050160
Synonyms: pulmonary anthrax; respiratory anthrax; wool-sorters' disease; woolsorters' disease
Parent terms: is a anthrax disease
